Organism: Homo sapiens
Source: Harmonizome dataset Allen Brain Atlas Prenatal Human Brain Tissue Gene Expression Profiles
Set type: tissue
Association: gene-tissue associations by differential expression of gene across tissues
Measurement: gene expression by microarray

High expression (1248):
FAM124A, PHF23, ING2, MOGAT3, GPR157, BBC3, LILRA4, MAPK8IP2, CCDC9, POLD2, RRP1, TRMT1, BACH2, SREBF2, S100A5, GALR3, THAP11, MRPL44, TMEM222, TRIM65, RPP38, PAK5, EEFSEC, NEU1, FAM174C,
SIGIRR, SPEM1, XPC, IL26, SLC29A4, HAO2, LOC731157, ZNF746, TRAPPC9, EMD, MAPT-AS1, MAPK7, ADCY3, IGHMBP2, KLHL26, ZNF777, PRDX3, PAOX, FDFT1, TTLL12, BACC1, ECHDC3, ZYX, KLC2, SLC25A11,
ZNF414, GNB1L, NXNL2, KLHL22, EXOSC5, KAT5, SCAND1, PPM1G, SPATC1L, MED25, CTU1, RNF166, TP53TG5, ZNF574, DLL3, NFKBIL1, THBS1, MRPL38, MLF2, TAX1BP3, WDR18, PNKP, ARMC7, OR4C16, FXR2,
EEF2, COPE, SPSB3, TGIF2LX, PTOV1, PPP2R1A, NAT9, LOC391334, OXLD1, WNT9A, NLRP2, HEATR1, POTEKP, ZNF775, GPS1, DCTN2, PDAP1, PCDHB13, PTCD1, TKT, AACS, PYM1, SSX2B, EIF2B4, TSPAN14,
OVCA2, HDHD5, MED16, ATG13, TFIP11, PCGF1, ADCK1, FOXRED1, LOC100418883, MACO1, GDI1, LRWD1, SLC29A4P1, KLF10, CFL1, MAPK11, PCIF1, MDH2, SCAP, LOC148709, EWSR1, MBLAC2, UQCC4, PLA2G6, MED27,
RNF25, NAB2, TAFAZZIN, PRPF4, PPP5C, OR6M1, INTS5, GPATCH3, SKI, NCOA1, BRD9, ACD, SPAM1, ACTBL2, CHRNG, UBTF, LOC400099, CLPP, UNC5C, VPS72, EHMT2, KATNIP, EIF4A1P4, VPS33B, TALDO1,
HECTD3, TSPO, ZNF428, QTRT1, ACTG1P4, AGAP3, MCOLN1, HSD17B7, VPS28, HNRNPAB, SLC35B2, PIAS4, PMS2P9, NCAM1-AS1, LRFN1, DNMT1, PALM, ATF1, POLR1C, SYMPK, SLBP, LRRC26, XRCC6P5, CCDC28B, ZNHIT2,
CIART, ERGIC3, PTPRD, GANC, RAET1K, GTF2IRD1, RHOU, DBP, DOHH, NPM3, UBR4, BRPF1, JUP, POTEM, RASL10A, MVK, VARS1, POLL, CTTNBP2NL, C1orf159, ARRB1, LOC100130331, TRUB2, RAB29, LOC148413,
CHKB, FDXACB1, TRIM16L, ADISSP, CTC1, ATIC, PIM3, SETDB1, UNC5A, LOC100129321, LINC00265, SUN2, PRDM15, LOC339352, OR2AG2, MARCKSL1, SF3B3, TBC1D10A, HOXD13, UBA1, TEX264, OR10K2, ADRM1, BANF1, DHX34,
CRSP8P, JMJD7, AP1M1, ISYNA1, POLR3E, NCOA6, NELFB, FTSJ1, C20orf203, RNF5, NHEJ1, CRIP2, FHL3, KDM6B, MRPS34, YPEL3, IGSF8, GMPPA, AP5Z1, DDX56, PTCH2, KLF17P1, SLC28A3, TRAP1, AAMP,
TP53RK, RABGGTA, ATF4, CSKMT, SGTA, NPC1, SERPINE2, PAK4, ZNF844, ADD2, MAN1B1, COPS7B, WDR74, GLYR1, KIF3C, EFTUD2, KIFC3, CYTH2, CYBC1, TCF25, TUBGCP2, PLEKHG2, LRRC45, REP15, MIIP,
GPR31, FAM110A, RALY, MED22, DLK2, PSMD13, ACTB, WDR46, AIMP2, MACROD1, GAS2L1, AMDHD2, TRAPPC1, CUL7, AP4M1, PXMP4, ANAPC2, YJU2B, OR8K1, FBXW4P1, FEZ1, POLR1E, IMPDH2, LOC645181, RSL1D1,
CPLANE2, OR1N1, DNAJA3, TBL3, SF3A3, TUBBP6, SEPTIN5, IER5L, LRIT1, PRKAR1B, SURF6, IFT140, AZU1, PROSER3, RTL1, USP19, FAR2P1, DALRD3, PSMD8, RPP21, LOC388248, MCEMP1, NDUFS7, TTC5, AFF3,
EMX1, SNX11, LINC00663, PQBP1, RCC1, DRAP1, CLIP3, C19orf44, VPS33A, USP5, CXXC1, TMEM121, KANSL2, AAR2, BTBD2, AUP1, ARL8A, CAPN1, DHCR7, POLR3F, DACT1, ACSS2, COQ4, PTPN23, ZAN,
ZMYND8, DAPK3, SGPP1, CTDP1, LOXL3, EIF4B, NSG1, FLAD1, FAAP100, PGLS, LRSAM1, DDX24, PCDHB18P, SDHAP1, KRTAP10-8, GRIK5, CTU2, CBX4, N4BP1, PRMT3, TMEM25, STIP1, C9orf78, RASA3, SYS1,
MICU1, ALKBH4, RNF32-DT, PRSS36, PICALM, ZNF705A, MYCN, SLC25A17, CIAO3, CCDC157, SNX32, PLSCR3, PFN1P2, SUFU, ACTRT1, TMEM94, CD300E, CHTF8, EIF4EBP1, SLC39A4, CSNK2B, TIMM17B, KLHDC3, PUF60, POLR1B,
NEO1, IL6, ZNF581, ROGDI, NCAPH2, LINC00602, NUTM2F, ODAPH, UTF1, SNRNP70, WDR24, YIPF3, GET4, BAX, BRF1, NFRKB, RTL8A, SYP, POLR2E, TMEM185A, POU3F1, SNAPC2, PCDHB9, E4F1, PCSK7,
SPNS1, SIGLEC15, FUS, GMEB1, UXS1, UBL7, TRRAP, PODXL2, GTF2F1, PRMT1, PCDHB11, POP5, MOSMO, ARMC6, DDX49, ESS2, HSD17B7P2, WRAP53, TUFM, ARL15, WNT3A, NOL12, EXOSC4, CD2BP2, GET3,
RAC1, RUVBL2, ZGPAT, SCAF4, OPN1SW, LUZP4, TERF2, OXA1L, CARMIL3, GPAM, EEF1A2, SLC8A2, YRDC, STX5, PSMD9, NDEL1, YARS1, MED12, UBAC1, MRPL10, FAM193B, INO80B, SOX12, ERI3, TUBB4A,
WWC1, LOC100129138, ABCF2, C8orf82, UBALD2, DHX37, WDR54, PELO, DCAF5, OR7G2, ERAL1, SLC75A1, MC5R, MGC16142, XRN2, FBXO46, ARHGEF2, MPG, PAK2, KDM4B, ZNF804B, NSUN2, FASTKD4, SLC41A3, CCT3,
INO80E, C11orf68, MARK3, CD27-AS1, GPATCH1, SLC25A1, NDUFS2, ZNF705D, EIF6, KBTBD4, PPM1F, NME3, DBNL, SLX1A, SCUBE3, ZNF840P, TARBP2, GNB2, LCE3B, FJX1, EFL1, ALG12, SIRT7, KIF24, POTEI,
CXCR3, POLRMT, FBXO6, HSFX1, UBN1, HSP90AB1, ANAPC7, TMEM131, AMN, CUEDC2, AGAP2-AS1, ZNF264, C1QBP, BRD3, APLP1, EHMT1, ZNF835, CARM1, TUBA3D, TWF2, P2RY11, AHCY, DIP2A, UBL4A, LOC642661,
NOL7, SEC24C, RPUSD4, HUS1B, CHMP6, NOB1, MCRIP1, CPTP, SNIP1, NKAIN1, AKR1A1, PIP4P1, PEX39, STK31, SEMA3F, RNF123, NSDHL, CRMP1, KMT2B, BRSK2, SDHA, B4GALT3, NFKBIE, KAT14, CCDC136,
SSBP2, LOC100288570, WDR75, TMEM115, CAPNS1, ALKBH2, NLRP14, COQ8B, PLK3, TRAF4, DBN1, GPRC5D, NOC4L, CCDC12, INHBA, TINF2, ZFTRAF1, LUC7L, PRRC1, DDX5, COL9A3, BCKDHA, PMVK, ERP29, SEPTIN3,
STK35, QARS, FARSA, CIAPIN1, LSG1, SMYD5, TUBA3E, NAPRT, C9orf152, TPRX1, ELMO2, SUGP2, SYNE1, TAF1C, OR10AD1, USP48, SLC19A4P, VMA22, TRIM46, ILKAP, TRIM28, SLC52A2, BCL7B, SDHC, LRCH1,
PRPSAP2, WDR82, MTFR1, GPAA1, TRMT61A, REXO4, PRPF40B, TRIM27, PREB, NOX5, ZNF274, PWP1, FFAR1, MLST8, ARID3B, ZNF446, NAPA, DTX3, TMEM161A, GTPBP1, POR, RNF113A, PGS1, JMJD4, TMEM186,
EIF4A1, KIF7, AP2S1, PPP1R10, ZC3H18, SRSF5, MAN1C1, ZMYM3, NIPSNAP1, ZNF462, AP1AR, AFMID, CDK3, ACTR1A, NEU2, FAM131B, MAP6, RBM19, TBCC, HDIP1, PTPN2, EIF4ENIF1, SPATA9, PPP6R2, MUM1,
ARPC1A, SHF, PEPD, SPATA46, GPR161, TAF6, NRBP1, NUBP2, GTF3C5, OR8K5, AARS1, DAP3, GRK2, NT5DC2, CNOT10, DCAF1, KRABD5, LOC728739, LOC100131510, IWS1, HEBP2, PRR3, REC8, RAD23A, SCGB2B2,
PTPRK, EXD2, HINT2, ZNF282, ZBTB18, BCS1L, SAV1, DAZAP2, THAP3, KLHDC4, OR51G2, COQ8A, HCFC1, SF3B2, CRAT, RHOD, CLCN7, CLVS1, MYADML2, CHST11, MORC2-AS1, PCSK2, YIF1B, VCP, EIF4BP3,
PRM2, NDUFAF3, LRRC24, LINC00313, ELOVL6, CYP2B6, DEDD2, TEF, USP10, AP1B1, SIGLEC11, ID2, MOGS, DOK5, QTMAN, PWP2, NEIL1, CC2D1B, CAP2, CR1, ANKRD18A, RAB23, DHPS, MAP3K12, HMGB3P22,
ZNF32, NSMCE3, SEC23B, PRPF19, TRAPPC3, CNNM1, PAH, LYPD3, WDR13, TRNAU1AP, PPRC1, RIMS4, PGD, FUT5, USP42, TMED3, LINC00574, TRAFD1, USP26, TRAPPC12, NAGK, TEKT2, UCK2, POLR3A, KCNG3,
G6PD, PCBP1, ST3GAL1, ANKRD11, JAGN1, IL9R, LOC100129478, NFYC, BRF2, RAB40C, NOC2L, KRTAP1-4, BIN3-IT1, PICK1, PSMC5, BTBD6, ARFIP2, SCYL1, FRMD7, RHOBTB2, EIF3LP3, NTHL1, BRPF3, LMBR1L, CCDC124,
KAT8, LOC407835, EZH1, HIVEP2, CHST15, DDOST, PRPF6, EPS15L1, SF3A1, ACTL6B, TRPC4AP, SEC16A, PAX1, VIPAS39, ACP2, UBXN1, NPR2, ERG28, FKBP4, CAPNS2, EIF2B2, KLF7, SAT2, SLC12A9, NDUFAF2,
SPTAN1, ZMYND19, C19orf25, GTF3C1, EIF4H, CA5BP1, ZNF623, TOLLIP, SH2B2, RTN1, PRR27, ENDOG, CHSY3, KRT80, TRAF6, BSCL2, RARG, BLOC1S3, TIAM2, AP4B1, NUDT14, WBP2NL, TOP6BL, PRCC, PEX16,
KRTAP2-4, CALHM5, CELF3, PDXP, BAD, TUT4, CELA3A, MLX, DDX23, IGFBP2, ARFGAP2, TUBB, TUBB3, NIBAN2, SC5D, AMACR, HDAC2, KCNQ1OT1, TESK2, LOC729887, CENPT, TMEM203, APOL1, PFKM, NPHP4,
MRPS23, KIF16B, GRAMD1A, BST1, NCOR1, EML1, DIRAS1, PPP2R5D, TAGLN3, GALE, TEDC1, KIF21B, NRDE2, RAB40A, VPS52, BAIAP2-DT, UBE2QL1, ZC3H12D, STXBP1, CCAR2, MAP7D1, SIN3B, AIP, TMED1, RBM10,
ZDHHC9, EIF3IP1, TMTC1, AGAP4, NDST1, PPP3CA-DT, PACRGL, LOC441455, ILF2, TADA3, BRMS1, LRRC2, COX7B2, MYL10, CTRB2, CTF1, GRWD1, USP30-AS1, LOC400943, NXF1, HECW1, CUTC, PPP1CA, MAD2L1BP, PANX3,
PPIEL, FOXR1, TIGD5, SLC2A6, DUS3L, MRPS18A, ASB8, ATN1, SEC13, TMEM234, THRB, LOC642943, AVPR2, OR2H1, GAS6, NSFL1C, MRTFA, LARP1, MPI, SMARCA4, KIR2DL4, DOLK, PIGQ, MAP1S, CREBBP,
NCF1C, KMT2C, CKB, ARFRP1, ZNF814, RNPEP, ADGRB2, FBXL4, OR8B3, METRNL, INTS10, KRTAP10-1, PISD, RNF24, SCAF1, BCAP29, PRMT5, MTX1, PAF1, GATAD2B, SLC61A1, LIPE, PRAMEF1, FAM25C, NOMO2,
GRAP2, ARPC5, RALGDS, ARRB2, OR7G3, EXOC3L4, NDRG1, CFAP20DC, PCDHB7, PFKL, RBM4B, XPO5, PTPN9, HNRNPKP3, ZPR1, SH2D4B, IER2, TMEM150C, TEC, COMMD5, SAC3D1, RRS1, ANKRD37, MTF1, ATCAY,
GBF1, TUBAL3, CDC123, TSEN2, RBMXL3, OTOR, ASTL, MARK2, PTP4A2, SURF1, IARS1, TBC1D10B, ANO7, SLC26A4, LEO1, TTLL1, LDOC1, CDIPT, KRTAP10-5, C8orf33, QSOX1, UBE2R2, THAP1, RHOQP3, HYAL2,
FLG, PARP10, CKAP5, IDH3G, NOA1, SDK2, C17orf100, RBM4, IGF2R, SART1, NR2C2AP, RBM6, CEL, FAM89B, EIF3I, KNOP1, SMPDL3A, AHSA1, SLX4, GTF2H4, NKPD1, ERICH1, FRMD3, ZNF408, HERC1,
FAM217A, SMTN, HDGFL2, MARCHF1, OR5AC2, PPP1R8, HNRNPA2B1, CARS1, DHCR24, MRPL14, ZNF48, MAGEE2, MCAT, EIF3B, UBAP2L, XIRP1, SKIC2, SMNDC1, CHRNA2, BTN1A1, ARHGAP33, BAG5, EIF2B3, DYNLL2, BRME1,
MYO15A, TCN1, ABHD8, G6PC2, TMEM198B, KTI12, DOC2A, GRK1, KCNAB3, RANBP9, RAB33A, OR8D4, LYPLA2, TNS2, ACSBG2, DEFB135, BHLHE23, LACTB, NPDC1, TOMM40, PDCD1, HSD17B3, PDE6D, DHX9, WBP2,
C11orf40, ASIC3, WDR81, SSBP3, LOC440434, TLCD3B, KDM2B, PLA2G2C, NBEAL2, OR10H2, PSMC1P9, SAXO1, GPHN, ATXN2, CEP131, HSPA1B, SCAND2P, PTGER2, CLEC12A, C10orf71, APBB3, ARHGDIA, MEIS3, ANKZF1, CAD,
SPSB2, TIMM44, HECTD2, SRM, EDC3, PIGO, MALSU1, CLK3, C9orf40, SNX29, TAF8, GORASP2, AP3B2, RANGAP1, WDCP, POF1B, CCR3, PKD2L1, MRPL49, ZFYVE19, TMEM11, ACTR1B, ACSM6, HAUS7, TIPE1,
ATF7IP, GPC2, POP7, MTCL2, CNOT12, ZNF821, BYSL, SNAI2, CSNK1A1P1, GUCY2GP, SLC6A6, ARHGAP32, SNX19, MYLIP, RHOV, MN1, EXO5, INTS15, DHX38, CDK2AP2, MRM3, PSMD3, CORO1A, ABCA11P, EBAG9,
RNF5P1, SNAP47, ZSWIM6, HOXB7, TIGD7, LOC284242, DMAC1, MON1A, NUB1, STUB1, PRR7, ST3GAL2, RMND5B, CNPPD1, MRPL45, ZNF277, SLC44A5, GNL1, KLC4, SWSAP1, SLC19A2, LPL, GPR52, LASP1, FMNL1,
IQCJ, PTP4A1, RTL8C, PROKR2, TDRD7, GSS, GAS2L1P2, FGFBP3, LINC01341, SH3BP2, CBLB, IFFO1, COX15, SMARCC2, SLC25A34, HLF, B4GALT7, RNF40, STRIP1, RBM42, ABCB8, LOC401357, EFNA3, LOC401131, SPEM2,
CAMK4, OTUB1, DAXX, SGSM3, GPKOW, GPRIN1, SHARPIN, KIRREL1, MED18, ZNF668, IGFBP4, FRZB, ZSWIM5, ETFBKMT, IGFALS, TTC36, NPCDR1, PPP4C, RPS6KA5, TACC2, ZFP82, TNPO2, CFAP57

Low expression (360):
TGFBR3, HBG1, FLI1, CYBB, CCL2, CCDC25, SP110, GASK1B, GJA1, MGST2, C1orf54, SERPINA11, CCR1, LTBR, NMI, ASGR2, GOLGA8EP, RGS10, DERA, DCUN1D2, TEX9, KCNJ2, LY96, TMSB4Y, C1QA,
HBG2, PMP22, MNS1, DDAH1, ALDH7A1, CLGN, SENP2, C3orf70, APOL6, CALD1, SIRPA, HDDC2, HMGN5, HLA-G, SPECC1, SLCO2B1, HLA-DPA1, PLAC9, DLC1, COQ5, AHSP, LAT2, ZCCHC24, SLC7A11, PLSCR1,
NHLRC3, CARD6, CDKN2A, SLC25A37, FYB1, LST1, CXCL8, LMOD1, LAPTM5, OGFRL1, ACOT13, MYF6, ZBTB26, SCPEP1, C3AR1, TSHZ1, LOC100287852, SLC7A7, ANP32E, BLM, LCP1, RABL3, DNMBP, HOPX, RIPK2,
CCNJL, VAV3, FPR1, SAT1, HLA-J, AIF1, BTBD7, SLC15A3, PLA2G7, SLC16A12, HTR3C, GARRE1, ADORA3, TPR, HS6ST2, PSMB10, TP73, SEPTIN2, HBBP1, CD68, GINM1, SPMAP2, GYG1, H19, TANC1,
UTRN, COL5A2, IMMP1L, PABPC5, CNKSR3, ITGB2, FCGR1A, PHLDB2, ATF7IP2, MANEA, TIMCC, TSPAN12, FAS, LAMC3, MRPL47, LOC100129455, ZNF114, RECK, MTHFD2L, HESX1, RCN1, PHACTR2, TLR7, TMEM35B, LOC100272217,
GM2A, SIGLEC14, CYTH4, SCRG1, ALAS2, EPAS1, RBM43, LRCOL1, CAPS2, TESC, SLC12A2, HHEX, CIROZ, MBP, ANKRD9, ANOS1, HES1, CTHRC1, EYA1, STK26, MGST1, HSPB2, KIF11, EDNRA, IRF2,
PRH1, NPTX2, ACSF2, HBE1, SH3D19, RRM2, KLHL5, SOX6, COX7C, FILIP1L, SERPINF1, PYCARD, CCL4, RIMOC1, LAMP2, YME1L1, PYGL, TYW3, CLEC2B, DRAM1, PLEKHA4, HSPA2, PEX19, SLC40A1, VAMP8,
GALM, PCLAF, SLC35F4, BCHE, KCNA5, FAM124B, GIMAP2, DHRS3, DLX3, LRRC25, LGALS1, LONP2, MIPOL1, DYNLT5, VPS36, MMP2, AIF1L, SNX2, PPP2R1B, HBB, SPP1, B2M, NCAPG, PNPT1, DPH3,
ADAP2, ANGPTL2, KAT2B, HBM, ATP1A2, TMEM229A, IFIH1, PTGR3, OR52B6, ITGA1, TRAM2-AS1, IL17RB, PABPC4L, ITPRID2, C3, TNFRSF19, MPDZ, NUFIP2, PMP2, LOC100130938, MIMS2, CFH, RGS16, CHD1L, NUPR1,
SLIRP, HBD, NLRC4, CDC14B, NEU4, SLC18B1, TRIM29, OR2T6, CD74, IGDCC4, BIRC3, TRIP10, CD302, FCGR3A, IL36A, SOCS1, LPAR4, CD9, PIP5K1B, MIR155HG, WFIKKN2, NDUFAF8, SLC22A15, LINC00479, COX6C,
SIDT1, RGS1, TRAM2, ERBB4, NHLH2, XIST, UNC119B, FCGR1BP, ITLN1, LRRC70, FUT9, CREB3L2, EMB, DUSP16, DYSF, MYLK, LUM, ZFP36L1, SOX2, BHLHE41, LCK, NRCAM, EMCN, HSD17B14, CDYL2,
REEP3, BTG2, PTPRJ, HTRA1, AOC1, SUCNR1, EGR1, ERBIN, BRCA1, TSPAN15, SYK, MEIS3P1, SLC4A4, EPHB3, CATSPER2, COL21A1, TRAF3IP2, ABCG2, GBP4, BPGM, SULT1E1, CENPM, GOLPH3L, ENOSF1, LGALS3,
SPEF2, MT1E, ACTL7A, LARP7, LOC199882, FSTL1, ZMYM4, RNF128, IFT25, ARHGAP42, NPHS2, PLAAT2, RGS4, CYP3A4, CASP7, SMCO4, DLGAP5, DNAJC12, IMPG2, TMEM86B, CHRNA7, ITIH5, MND1, RDH12, LINC00515,
RFC1, AURKA, EAF2, ITPRIPL2, ECSCR, RNF135, SUGT1P4-STRA6LP-CCDC180, APOD, IRAK4, OLFML2A, FAM199X, GYPB, TMEM165, ZNF483, MX1, JAG1, PAM, P2RY14, TMEM174, TLR4, LOC100128398, QPRT, ZNF157, CREB5, ITM2A,
ADM, ZFP36, SEM1, AMPD3, DNAH14, IMPACT, CENPN, CFHR5, CA3, CREBL2

Set: outer CP in midlateral extrastriate cortex
